Set: Lymphocytic vasculitis
Species: Homo sapiens
Database: Enrichr library Rare Diseases GeneRIF ARCHS4 Predictions
Set type: genes associated with a disease
Resource: https://www.ncbi.nlm.nih.gov/gene/about-generif

Genes (200):
ADA2, ADAM8, ADCY7, ADGRE2, ADGRE5, ADORA2A, AKNA, AMPD3, AOAH, APBB1IP, APOBR, APOL3, ARAP1, ARHGAP25, ARHGAP27, ARHGAP30, ARHGAP4, ARHGAP45, ARPC1B, ARRB2, B2M, BCL3, C3AR1, C5AR1, CASP4,
CCR1, CCR5, CD274, CD4, CD40, CD48, CD53, CD68, CDC42SE1, CORO1A, CSF2RB, CSK, CTSS, CTSZ, CYBA, CYTH1, CYTH4, DHX58, DOCK2, DOCK8, DOK2, EFHD2, EHD1, ELF4, EMILIN2,
EPSTI1, FCER1G, FCGRT, FERMT3, FGR, FMNL1, GBP2, GMIP, GNAI2, GPR132, GPR84, GPSM3, GRAMD1A, GRN, HCK, HCLS1, HELZ2, HLA-A, HLA-B, HLA-DRB1, HLA-E, ICAM1, IFI30, IL10RA, IL1RN,
IL4R, IRF1, IRF5, IRF7, IRF9, ISG20, ITGAM, ITGAX, JAK3, LAPTM5, LCP1, LCP2, LGALS9, LILRA6, LILRB1, LILRB2, LILRB3, LILRB4, LITAF, LPXN, LSP1, LYN, MAN2B1, MGAT1, MOB3A,
MOB3C, MPEG1, MSC, MX2, MYD88, MYO1F, MYO1G, MYO9B, NCF1, NCF1B, NCF1C, NCF2, NCKAP1L, NFKB1, NFKB2, NFKBIE, NINJ1, NLRC5, NOD2, NPL, OAS1, OAS2, OGFR, OSCAR, PARP10,
PARP12, PARP14, PIK3AP1, PIK3CD, PIK3R5, PILRA, PIM3, PLCB2, PLEKHO1, PLEKHO2, PPM1M, PPP1R18, PRKCD, PSD4, PSTPIP1, PTAFR, PTPN6, PTPRC, RAC2, RAPGEF1, RASAL3, RASSF5, RELB, RHOG, RIN3,
RNF19B, RPS6KA1, RUNX3, SAMSN1, SASH3, SBNO2, SECTM1, SELPLG, SH3BP1, SIGLEC1, SIGLEC9, SIPA1, SLAMF1, SLAMF7, SLC15A3, SLC43A2, SMAP2, SOCS1, SPI1, SQOR, STAT5A, STAT6, STX11, STXBP2, TAP1,
TCIRG1, TFEB, TGFB1, THEMIS2, TICAM1, TLR2, TLR8, TMEM127, TNFAIP2, TNFAIP8, TNFRSF14, TNFRSF1B, TNIP1, TRAF1, TRIM22, TRIM25, TYMP, TYROBP, UNC93B1, VASP, VAV1, WAS, WIPF1, ZC3H12A, ZNFX1
